iModulon: Cell Division iModulon
Species: Pseudomonas aeruginosa PAO1
Database: iModulonDB, dataset precise411
Function: Cell wall biosynthesis
Category: Structural Components
Method: independent component analysis of an RNA expression compendium
Expression variance explained: 1.40%

Member genes:
- PA1059: monovalent cation/H+ antiporter subunit G [Inorganic ion transport and metabolism]
- ccmG (PA1481): cytochrome c-type biogenesis protein CcmG [Energy production and conversion]
- ccmH (PA1482): cytochrome c-type biogenesis protein CcmH [Inorganic ion transport and metabolism]
- cycH (PA1483): cytochrome c-type biogenesis protein CycH [Post-translational modification, protein turnover,and chaperones]
- pslF (PA2236): biofilm formation protein PslF [Cell wall/membrane/envelope biogenesis]
- pslG (PA2237): biofilm formation protein PslG [Carbohydrate transport and metabolism]
- PA2733: hypothetical protein [Function unknown]
- hisS (PA3802): histidine--tRNA ligase [Translation, ribosomal structure and biogenesis]
- gcpE (PA3803): 4-hydroxy-3-methylbut-2-en-1-yl diphosphate synthase (flavodoxin) [Lipid transport and metabolism]
- fdx2 (PA3809): (2Fe-2S) ferredoxin [Energy production and conversion]
- ftsA (PA4408): cell division protein FtsA [Cell cycle control, cell division, chromosome partitioning]
- ftsQ (PA4409): cell division protein FtsQ [Cell cycle control, cell division, chromosome partitioning]
- ddlB (PA4410): D-alanine--D-alanine ligase [Nucleotide transport and metabolism]
- murC (PA4411): UDP-N-acetylmuramate--L-alanine ligase [Cell wall/membrane/envelope biogenesis]
- murG (PA4412): undecaprenyldiphospho-muramoylpentapeptide beta-N- acetylglucosaminyltransferase [Cell wall/membrane/envelope biogenesis]
- ftsW (PA4413): cell division protein FtsW [Cell wall/membrane/envelope biogenesis]
- murD (PA4414): UDP-N-acetylmuramoyl-L-alanyl-D-glutamate synthetase [Cell wall/membrane/envelope biogenesis]
- murE (PA4417): UDP-N-acetylmuramoylalanyl-D-glutamate--2,6-diaminopimelate ligase [Cell wall/membrane/envelope biogenesis]
- ftsI (PA4418): penicillin-binding protein 3 [Cell wall/membrane/envelope biogenesis]
- PA4558: FkbP-type peptidyl-prolyl cis-trans isomerase [Carbohydrate transport and metabolism]
